Organism: Homo sapiens
Source: Human Phenotype Ontology gene annotations

Genes with this phenotype in their diseases (2):
- CSPP1 (centrosome and spindle pole associated protein 1): Joubert syndrome with Jeune asphyxiating thoracic dystrophy (ORPHA:397715, occasional)
- KIAA0586 (KIAA0586): Joubert syndrome with Jeune asphyxiating thoracic dystrophy (ORPHA:397715, occasional)

Phenotype: Twelfth rib hypoplasia
Identifier: HP:0006668
Synonyms: Small twelfth rib; Underdeveloped twelfth rib
Parent terms: is a Short ribs
